Organism: Homo sapiens
Source: DisGeNET, all sources
Class: Neoplastic Process

Score below 0.1, mostly text-mined (6):
FGF23, FGF1, FGFR1, SLC16A1, MCAT, MCPH1

Disease: Phosphaturic Mesenchymal Tumor
UMLS: C1831619
